# ribonucleoside binding

Organism: Canis lupus familiaris
Source: Gene Ontology annotations
Aspect: molecular function
Evidence codes: IEA electronic annotation

Binding to a ribonucleoside, a compound consisting of a purine or pyrimidine nitrogenous base linked to ribose.

Genes annotated directly (3):
- POLR2B (RNA polymerase II subunit B): enables, IEA
- POLR3B (RNA polymerase III subunit B): enables, IEA
- POLR1B (RNA polymerase I subunit B): enables, IEA

Identifier: GO:0032549
Parent terms: is a nucleoside binding
